Organism: Homo sapiens
Source: MSigDB 2026.2.Hs, GO biological process

Members (17):
NF1 CTNNB1 SOX11 EDNRA GATA3 NTRK1 NRP1 TFAP2B GDNF SEMA3A FZD3 INSM1 ASCL1 PHOX2B SEMA3F SOX4 NRP2

Gene list: GOBP_SYMPATHETIC_NERVOUS_SYSTEM_DEVELOPMENT
sympathetic nervous system development
Exact source: GO:0048485
